gga-miR-1676-5p
Gallus gallus, miRDB v6.0

Method: targets predicted by MirTarget, scored from 50 to 100; a score above 80 is most likely real

Predicted targets, score 80 to 90 (15):
- MMRN1 (multimerin 1)
- HRH4 (histamine receptor H3)
- SLC37A1 (solute carrier family 37 member 1)
- OLFM3 (olfactomedin 3)
- ABCG1 (ATP binding cassette subfamily G member 1)
- UBE2D3 (ubiquitin conjugating enzyme E2 D3)
- DELE (death ligand signal enhancer)
- RALY (RALY heterogeneous nuclear ribonucleoprotein)
- ENTPD3 (ectonucleoside triphosphate diphosphohydrolase 3)
- KIAA1549 (KIAA1549)
- SMAD1 (SMAD family member 1)
- P4HB (prolyl 4-hydroxylase subunit beta)
- ATRNL1 (attractin like 1)
- LRRC8C (leucine rich repeat containing 8 family member C)
- KMT2C (lysine methyltransferase 2C)

Predicted targets, score 90 to 100 (3):
PURG, SLC7A6, USP33

Transcript models since retired from RefSeq, score 80 or more (21):
- NM_204907
- XM_001231336
- XM_004935336
- XM_004937931
- XM_004941481
- XM_015276129
- XM_015276130
- XM_015276131
- XM_015276132
- XM_015276134
- XM_015276601
- XM_015281222
- XM_015281223
- XM_015281224
- XM_015281226
- XM_015281227
- XM_015281228
- XM_015281229
- XM_015281230
- XM_015290892
- XM_414420
